Organism: Homo sapiens
Source: Harmonizome dataset Reactome Pathways
Set type: pathway
Association: protein-pathway associations from curated pathways
Measurement: association by literature curation

Genes (17):
- RFC2 (replication factor C subunit 2)
- RPA3 (replication protein A3)
- LIG1 (DNA ligase 1)
- POLD2 (DNA polymerase delta 2, accessory subunit)
- POLE (DNA polymerase epsilon, catalytic subunit)
- RFC3 (replication factor C subunit 3)
- POLD4 (DNA polymerase delta 4, accessory subunit)
- APEX1 (apurinic/apyrimidinic endodeoxyribonuclease 1)
- RPA2 (replication protein A2)
- RFC5 (replication factor C subunit 5)
- RPA1 (replication protein A1)
- POLD1 (DNA polymerase delta 1, catalytic subunit)
- POLD3 (DNA polymerase delta 3, accessory subunit)
- PCNA (proliferating cell nuclear antigen)
- RFC1 (replication factor C subunit 1)
- RFC4 (replication factor C subunit 4)
- POLE2 (DNA polymerase epsilon 2, accessory subunit)

Gene set: Gap-filling DNA repair synthesis and ligation in TC-NER
Link: http://www.reactome.org/PathwayBrowser/#/R-HSA-6782210
